CTS-1027
Homo sapiens, Probes & Drugs

Targets (11):
- ABCB11 (ATP binding cassette subfamily B member 11): biochemical pActivity 4.63
- ADAM17 (ADAM metallopeptidase domain 17): biochemical pActivity 7.85
- MMP1 (matrix metallopeptidase 1): inhibitor; biochemical pActivity 6.54
- MMP10 (matrix metallopeptidase 10): biochemical pActivity 9.27
- MMP13 (matrix metallopeptidase 13): inhibitor; biochemical pActivity 9.28
- MMP14 (matrix metallopeptidase 14): biochemical pActivity 8.96
- MMP2 (matrix metallopeptidase 2): inhibitor; biochemical pActivity 10.1
- MMP3 (matrix metallopeptidase 3): inhibitor; biochemical pActivity 8.84; drug target
- MMP7 (matrix metallopeptidase 7): biochemical pActivity 6.68
- MMP8 (matrix metallopeptidase 8): biochemical pActivity 10.01
- MMP9 (matrix metallopeptidase 9): inhibitor; biochemical pActivity 9.26
